Organism: Homo sapiens
Source: DSigDB
Evidence: ChEMBL activity

Targets (1):
- NFKBIA (NFKB inhibitor alpha)

Compound: Dioscin
